Organism: Homo sapiens
Source: Enrichr library ARCHS4 Kinases Coexp
Set type: genes whose expression correlates most with the named gene across public RNA-seq samples
Resource: http://amp.pharm.mssm.edu/archs4

Genes (299):
OGFR, AKT1, SCAF1, GANAB, TSPAN9, BSG, DNAJC5, AP2M1, DMPK, CDC34, MGAT4B, VCP, ABL1, CD151, ELK1, FLNA, SH3GL1, HGS, PKM, BMP1, ZNF316, CLPTM1, PLXNA1, CDC42BPB, TAGLN,
CTB-50L17.10, FGFRL1, PLOD1, CLCN7, CDC42EP1, EXT1, PHLDA3, TSPAN17, SLC39A13, TMED9, GNB2, MYH9, PTPN23, TMEM250, ANAPC2, MAPKAPK2, ARFGAP1, EIF4H, NIBAN2, B4GALT2, TMEM63B, CCDC85B, ARHGEF17, MAP4, NELFB,
TRAF7, SENP3, RAB5C, AP3D1, DNASE1L1, SNRNP70, LZTS2, CAVIN1, UPF1, EHD2, PES1, MBD3, USP5, EMILIN1, NACC1, GALNT2, STK11, NEURL4, GPC1, CEP170B, APH1A, EIF3G, DCTN1, MAP2K2, INPPL1,
PIK3R2, TIMP2, PRKCSH, STRN4, NDST1, SEPTIN9, LMNA, TLN1, BTBD2, CDC37, CARM1, OGDH, PRKACA, FSCN1, PTK7, RHOC, COL6A2, PLEKHM2, REXO1, TAX1BP3, AMOTL2, PTBP1, FBXL19, LMF2, RRAS,
RAB11B, PLCB3, SRF, CNOT12, TUBB6, SLC4A2, SLC2A4RG, DLGAP4, PDLIM7, RNH1, FKBP10, ECE1, PLXNB2, MTCH1, SCYL1, PPP1R12C, ACADVL, NECTIN2, POFUT2, MFGE8, ZFAND3, SCRIB, COL6A1, LAMB2, CKAP4,
MOGS, HDLBP, RPS6KA4, FASTK, SHC1, STUB1, ANXA6, CDK16, COL18A1, TRIM28, PPP1R14B, SLC16A3, CD81, TPD52L2, INF2, BCAR1, CIC, FBXW5, SZRD1, SH3BP5L, CLTB, AKT1S1, NCLN, ERF, ZNF787,
SLC52A2, ATXN7L3, KIRREL1, TSPAN4, MAFK, SBF1, CAPNS1, INTS1, NCOR2, SND1, RFNG, YKT6, GIPC1, ZNF358, ARHGDIA, MXD4, RAB1B, BAG6, TMEM214, ANKRD52, BAX, POLRMT, TMEM184B, TFE3, FZR1,
PTPA, IRAK1, CD276, GBF1, RAB35, ADAM15, CENPB, SART1, CHMP4B, LRP10, LASP1, EMD, DRAP1, HSF1, RCN3, NAGLU, SLC39A7, RIC8A, STK25, IRF2BP1, SURF4, PIEZO1, PCNX3, MXRA8, PVR,
SIN3B, LLGL1, FSTL3, SUPT5H, TPM4, COL4A2, CPTP, ITGB5, PFKP, CORO1B, PIP5K1C, MAF1, SMG5, DOHH, WDR1, SLC12A4, EEF2, LOXL1, KLF16, HOMER3, LRFN4, ACTN4, CHPF, ACTN1, FLNC,
GAS6, U2AF2, RRBP1, PNPLA6, SCARF2, BOP1, ATAD3A, NHERF2, NFE2L1, USP19, MYO1C, COL5A1, ZYX, PKN1, NUCB1, PXDN, LMNB2, ZNF768, AP1S1, MAP7D1, P3H3, TMEM259, KIF1C, PLOD3, MFN2,
TAOK2, VASN, SYDE1, LAMP1, TRIP10, UBA1, ITGA5, MAN1B1, ZNF865, RBM42, RHBDF1, LAMC1, DVL1, EIF4G1, MYL9, GNAI2, GRINA, GTF3C1, LEMD2, KDM5C, VARS1, SEC61A1, UBTD1, DHX38, MRC2,
RNF40, PXDC1, PRPF19, TRIP6, LOXL2, FLII, TNFRSF12A, CALR, P4HB, DBN1, PSMD3, LGALS1, XAB2, DLST, ZC3H7B, RABL6, SUPT6H, SERPINH1, UBE2M, SMTN, MMP14, CRTAP, SORBS3, CLUH

Gene set: DAPK3 human kinase ARCHS4 coexpression
